Phenotype: adult olfactory receptor neuron Or13a
Species: Drosophila melanogaster
Database: FlyBase phenotype annotations (phenotypic class, or the anatomical structure affected)
Description: Adult olfactory receptor neuron (ORN) that expresses Or13a (Benton et al., 2025). Its dendrite transduces signals from antennal basiconic sensillum ab6 and it responds to alcohols (Benton et al., 2025). Its axon innervates antennal lobe glomerulus DC2, bilaterally (Benton et al., 2025). It develops from an Nba precursor (Benton et al., 2025). There are approximately 10 of these cells on each side (Benton et al., 2025).
Identifier: FBbt:00067016
Synonyms: adult odorant receptor neuron Or13a; adult ORN (Or13a); adult ORN ab6A; adult ORN ai1B; adult ORN Or13a; ORN_DC2
Parent terms: is a antennal olfactory receptor neuron of basiconic sensillum; is a bilateral antennal lobe receptor neuron

Genes whose perturbation gives this phenotype (1):
- Orco (Odorant receptor co-receptor): Orco<2> (decreased number) PMID:38832356
